Relations of Homo sapiens CCDC8 in curated interaction databases, through Pathway Commons

CCDC8 interacts with AARS2 (BioGRID) [PMID 24711643]; ABCF1 (BioGRID) [PMID 24711643]; ABCF2 (BioGRID) [PMID 24711643]; ABLIM1 (BioGRID) [PMID 24711643]; ACADVL (BioGRID) [PMID 24711643]; ACLY (BioGRID) [PMID 24711643]; ACSL3 (BioGRID) [PMID 24711643]; ACTC1 (BioGRID) [PMID 24711643]; ACTG1 (BioGRID) [PMID 24711643]; ACTN4 (BioGRID) [PMID 24711643]; ADNP (BioGRID) [PMID 24711643]; AFDN (BioGRID) [PMID 24711643]; AFF3 (BioGRID) [PMID 31343991]; AFF4 (BioGRID) [PMID 31343991]; AFG3L2 (BioGRID) [PMID 24711643]; AGO1 (BioGRID) [PMID 31343991]; AGPS (BioGRID) [PMID 24711643]; AHNAK (BioGRID) [PMID 24711643]; AIFM1 (BioGRID) [PMID 24711643]; AKAP8 (BioGRID) [PMID 24711643]; ALB (BioGRID) [PMID 24711643]; AMOT (BioGRID) [PMID 24711643]; ANAPC7 (BioGRID) [PMID 24711643]; ANKRA2 (IntAct/BioGRID) [PMID 25752541]; ANXA11 (BioGRID) [PMID 24711643].
CCDC8 interacts with ANXA2 (BioGRID) [PMID 24711643]; ANXA6 (BioGRID) [PMID 24711643]; APAF1 (BioGRID) [PMID 31343991]; APOB (BioGRID) [PMID 31343991]; ARCN1 (BioGRID) [PMID 24711643]; ARF1 (DIP) [PMID 21572988]; ARF6 (BioGRID) [PMID 34079125]; ARG1 (BioGRID) [PMID 24711643]; ARHGDIA (BioGRID) [PMID 24711643]; ARHGEF2 (BioGRID) [PMID 24711643]; ARID5B (BioGRID) [PMID 31343991]; ARL15 (BioGRID) [PMID 35844135]; ASCC3 (BioGRID) [PMID 24711643]; ATAD3A (BioGRID) [PMID 24711643]; ATP1A1 (BioGRID) [PMID 24711643]; ATP1B1 (BioGRID) [PMID 24711643]; ATP2A2 (BioGRID) [PMID 24711643]; ATP2B1 (BioGRID) [PMID 24711643]; ATP5F1A (BioGRID) [PMID 24711643]; ATP5F1B (BioGRID) [PMID 24711643]; ATP5F1C (BioGRID) [PMID 24711643]; ATP5PB (BioGRID) [PMID 24711643]; ATP5PD (BioGRID) [PMID 24711643]; ATP6V1B2 (BioGRID) [PMID 24711643]; ATXN10 (BioGRID) [PMID 24711643].
CCDC8 interacts with AURKB (BioGRID) [PMID 24711643]; BAZ1A (BioGRID) [PMID 24711643]; BAZ1B (BioGRID) [PMID 24711643]; BBS7 (BioGRID) [PMID 24711643]; BLMH (BioGRID) [PMID 24711643]; BTAF1 (BioGRID) [PMID 24711643]; C11orf52 (BioGRID) [PMID 34079125]; C19orf47 (BioGRID) [PMID 24711643]; CACNA2D1 (BioGRID) [PMID 24711643]; CAD (BioGRID) [PMID 24711643]; CALM1 (BioGRID) [PMID 33961781, 35271311]; CALM2 (BioGRID) [PMID 33961781, 35271311]; CALM3 (BioGRID) [PMID 33961781, 35271311]; CAND1 (BioGRID) [PMID 24711643]; CANX (BioGRID) [PMID 24711643]; CAPZA2 (BioGRID) [PMID 24711643, 31343991]; CAPZB (BioGRID) [PMID 24711643]; CASP14 (BioGRID) [PMID 24711643]; CASQ2 (IntAct/BioGRID) [PMID 26186194, 28514442, 33961781]; CAT (BioGRID) [PMID 24711643]; CAV1 (BioGRID) [PMID 34079125]; CCAR2 (BioGRID) [PMID 24711643]; CCDC115 (BioGRID) [PMID 31343991]; CCL3 (BioGRID) [PMID 33961781]; CCNF (BioGRID) [PMID 33729478].
CCDC8 interacts with CCT2 (DIP/BioGRID) [PMID 21572988, 24711643]; CCT3 (DIP/BioGRID) [PMID 21572988, 24711643]; CCT6A (DIP/BioGRID) [PMID 21572988, 24711643]; CCT6B (DIP) [PMID 21572988]; CCT7 (DIP/BioGRID) [PMID 21572988, 24711643]; CCT8 (BioGRID) [PMID 24711643]; CDC23 (BioGRID) [PMID 24711643]; CDC42 (BioGRID) [PMID 31871319]; CDH5 (BioGRID) [PMID 33961781]; CDK1 (BioGRID) [PMID 24711643]; CEP131 (BioGRID) [PMID 24711643]; CEP170 (BioGRID) [PMID 24711643]; CEP250 (BioGRID) [PMID 23443559]; CEP290 (BioGRID) [PMID 24711643]; CEP350 (BioGRID) [PMID 24711643]; CEP57 (BioGRID) [PMID 23443559]; CGN (BioGRID) [PMID 24711643]; CHAF1B (BioGRID) [PMID 24711643]; CHCHD2 (BioGRID) [PMID 33961781]; CHCHD3 (BioGRID) [PMID 24711643]; CHD3 (BioGRID) [PMID 24711643]; CHD4 (BioGRID) [PMID 24711643]; CHMP6 (BioGRID) [PMID 24711643]; CHTOP (BioGRID) [PMID 24711643]; CKAP2L (BioGRID) [PMID 24711643].
CCDC8 interacts with CKAP4 (BioGRID) [PMID 24711643]; CKAP5 (BioGRID) [PMID 24711643]; CKB (BioGRID) [PMID 24711643]; CLTC (BioGRID) [PMID 24711643]; CNNM3 (BioGRID) [PMID 24711643]; CNOT1 (BioGRID) [PMID 24711643]; CNP (BioGRID) [PMID 24711643]; COPA (BioGRID) [PMID 24711643]; COPB1 (BioGRID) [PMID 24711643]; CPNE3 (BioGRID) [PMID 24711643]; CPNE8 (BioGRID) [PMID 24711643]; CPSF4 (BioGRID) [PMID 24711643]; CPSF6 (BioGRID) [PMID 24711643]; CSE1L (BioGRID) [PMID 24711643]; CSGALNACT2 (IntAct/BioGRID) [PMID 28514442, 33961781]; CSNK2A1 (BioGRID) [PMID 31343991]; CTDSPL (IntAct/BioGRID) [PMID 27880917]; CTNNA1 (BioGRID) [PMID 24711643]; CTNNB1 (BioGRID) [PMID 24711643]; CTNND1 (BioGRID) [PMID 24711643]; CUL1 (DIP) [PMID 21572988]; CUL2 (DIP) [PMID 21572988]; CUL7 (DIP/BioGRID) [PMID 21572988, 24711643, 25752541, 31343991]; CUL9 (BioGRID) [PMID 31343991]; CXADR (BioGRID) [PMID 24711643, 34079125].
CCDC8 interacts with DALRD3 (BioGRID) [PMID 31343991]; DARS1 (BioGRID) [PMID 24711643]; DDX17 (BioGRID) [PMID 24711643]; DDX19A (BioGRID) [PMID 24711643]; DDX21 (BioGRID) [PMID 24711643]; DDX3X (BioGRID) [PMID 24711643]; DDX5 (BioGRID) [PMID 24711643]; DDX50 (BioGRID) [PMID 24711643]; DHX30 (BioGRID) [PMID 24711643]; DHX9 (BioGRID) [PMID 24711643]; DICER1 (BioGRID) [PMID 24711643]; DNAH12 (BioGRID) [PMID 31343991]; DNAJC5 (BioGRID) [PMID 33957083]; DNAJC5B (BioGRID) [PMID 33957083]; DOCK7 (BioGRID) [PMID 24711643]; DOK6 (BioGRID) [PMID 31343991]; DRG1 (BioGRID) [PMID 24711643]; DSG1 (BioGRID) [PMID 24711643]; DSG2 (BioGRID) [PMID 24711643]; DSP (BioGRID) [PMID 24711643]; DST (BioGRID) [PMID 24711643]; DVL2 (BioGRID) [PMID 34299191]; DYNC1H1 (BioGRID) [PMID 24711643]; DYRK1A (IntAct/BioGRID) [PMID 23602568]; EDIL3 (BioGRID) [PMID 24711643].
CCDC8 interacts with EEA1 (BioGRID) [PMID 24711643]; EEF1A1 (BioGRID) [PMID 24711643]; EEF1G (BioGRID) [PMID 24711643]; EFNB1 (BioGRID) [PMID 24711643]; EFTUD2 (BioGRID) [PMID 24711643]; EGLN3 (BioGRID) [PMID 26972000]; EHD4 (BioGRID) [PMID 24711643]; EIF2S1 (BioGRID) [PMID 24711643]; EIF3A (BioGRID) [PMID 24711643]; EIF3B (BioGRID) [PMID 24711643]; EIF3C (BioGRID) [PMID 24711643]; EIF3D (BioGRID) [PMID 24711643]; EIF4A1 (BioGRID) [PMID 24711643]; EIF4G1 (BioGRID) [PMID 24711643]; EIF5A2 (BioGRID) [PMID 31343991]; ELAVL1 (BioGRID) [PMID 24711643]; ELP1 (BioGRID) [PMID 24711643]; EMC2 (BioGRID) [PMID 24711643]; EMC3 (BioGRID) [PMID 24711643]; EMD (BioGRID) [PMID 24711643]; EMILIN1 (BioGRID) [PMID 31343991]; ENO1 (BioGRID) [PMID 24711643]; EP400 (BioGRID) [PMID 24711643]; EPB41L2 (BioGRID) [PMID 24711643]; EPPK1 (BioGRID) [PMID 24711643].
CCDC8 interacts with EPRS1 (BioGRID) [PMID 24711643]; ERAL1 (BioGRID) [PMID 24711643]; ETFA (BioGRID) [PMID 24711643]; EWSR1 (BioGRID) [PMID 24711643]; EXD2 (BioGRID) [PMID 24711643]; EXOC3 (BioGRID) [PMID 24711643]; F11R (BioGRID) [PMID 24711643]; F5 (BioGRID) [PMID 24711643]; FAM131B (BioGRID) [PMID 24711643]; FAM222A (BioGRID) [PMID 31343991]; FAM83B (BioGRID) [PMID 24711643]; FAM83H (BioGRID) [PMID 24711643]; FAR1 (BioGRID) [PMID 24711643]; FASN (BioGRID) [PMID 24711643]; FBL (BioGRID) [PMID 24711643, 33961781]; FBLN5 (BioGRID) [PMID 33961781]; FBXW4 (BioGRID) [PMID 31343991]; FBXW8 (IntAct/DIP/BioGRID) [PMID 21572988, 24711643, 31343991]; FKBP8 (BioGRID) [PMID 24711643]; FLII (BioGRID) [PMID 24711643]; FLNA (BioGRID) [PMID 24711643]; FLNB (BioGRID) [PMID 24711643]; FLOT1 (BioGRID) [PMID 24711643, 34079125]; FLOT2 (BioGRID) [PMID 24711643]; FOXC1 (BioGRID) [PMID 24711643].
CCDC8 interacts with FXR1 (BioGRID) [PMID 24711643]; FYN (BioGRID) [PMID 24711643]; FZR1 (BioGRID) [PMID 33306668]; G3BP1 (BioGRID) [PMID 24711643]; GADD45GIP1 (BioGRID) [PMID 24711643]; GALNT2 (BioGRID) [PMID 24711643]; GAPDH (BioGRID) [PMID 24711643]; GAPVD1 (BioGRID) [PMID 24711643]; GART (BioGRID) [PMID 24711643]; GAS2L3 (BioGRID) [PMID 24711643]; GCN1 (BioGRID) [PMID 24711643]; GEMIN2 (BioGRID) [PMID 24711643]; GIGYF2 (BioGRID) [PMID 24711643]; GJA1 (BioGRID) [PMID 34079125]; GLE1 (BioGRID) [PMID 24711643]; GLYR1 (BioGRID) [PMID 31343991]; GNA13 (BioGRID) [PMID 24711643]; GNAI2 (BioGRID) [PMID 24711643]; GNAS (BioGRID) [PMID 24711643]; GNB1 (BioGRID) [PMID 24711643]; GOLGB1 (BioGRID) [PMID 24711643]; GOPC (IntAct/BioGRID) [PMID 28514442, 33961781]; GPRASP2 (BioGRID) [PMID 24778252]; GRK6 (BioGRID) [PMID 24711643]; GRN (BioGRID) [PMID 24711643].
CCDC8 interacts with GTF3C1 (BioGRID) [PMID 24711643]; GTF3C5 (BioGRID) [PMID 24711643]; GTSE1 (BioGRID) [PMID 24711643]; H1-4 (BioGRID) [PMID 24711643]; H2AZ1 (BioGRID) [PMID 31343991]; H3-5 (BioGRID) [PMID 31343991]; H4C1 (BioGRID) [PMID 24711643]; H4C11 (BioGRID) [PMID 24711643]; H4C12 (BioGRID) [PMID 24711643]; H4C13 (BioGRID) [PMID 24711643]; H4C14 (BioGRID) [PMID 24711643]; H4C15 (BioGRID) [PMID 24711643]; H4C16 (BioGRID) [PMID 24711643]; H4C2 (BioGRID) [PMID 24711643]; H4C3 (BioGRID) [PMID 24711643]; H4C4 (BioGRID) [PMID 24711643]; H4C5 (BioGRID) [PMID 24711643]; H4C6 (BioGRID) [PMID 24711643]; H4C8 (BioGRID) [PMID 24711643]; H4C9 (BioGRID) [PMID 24711643]; HADHA (BioGRID) [PMID 24711643]; HAUS5 (BioGRID) [PMID 24711643]; HAVCR2 (BioGRID) [PMID 33961781]; HDAC2 (BioGRID) [PMID 24711643]; HDLBP (BioGRID) [PMID 24711643].
CCDC8 interacts with HEATR1 (BioGRID) [PMID 24711643]; HEATR5B (BioGRID) [PMID 24711643]; HELLS (BioGRID) [PMID 24711643]; HERC2 (BioGRID) [PMID 24711643]; HLA-A (BioGRID) [PMID 24711643]; HLA-C (BioGRID) [PMID 24711643]; HNRNPA0 (BioGRID) [PMID 24711643]; HNRNPA1 (BioGRID) [PMID 24711643]; HNRNPF (BioGRID) [PMID 24711643]; HNRNPH1 (BioGRID) [PMID 24711643]; HNRNPH3 (BioGRID) [PMID 24711643]; HNRNPL (BioGRID) [PMID 24711643]; HNRNPR (BioGRID) [PMID 24711643]; HNRNPU (BioGRID) [PMID 24711643]; HOOK3 (BioGRID) [PMID 24711643]; HRNR (BioGRID) [PMID 24711643]; HSD17B4 (BioGRID) [PMID 24711643]; HSP90AB1 (BioGRID) [PMID 24711643]; HSP90B1 (BioGRID) [PMID 24711643]; HSPA4 (BioGRID) [PMID 24711643]; HSPA5 (BioGRID) [PMID 24711643]; HSPA9 (BioGRID) [PMID 24711643]; HSPD1 (BioGRID) [PMID 24711643]; HUWE1 (BioGRID) [PMID 24711643]; IARS1 (BioGRID) [PMID 24711643].
CCDC8 interacts with IGF2BP1 (BioGRID) [PMID 24711643]; IGF2BP2 (BioGRID) [PMID 24711643]; IGF2BP3 (BioGRID) [PMID 24711643]; IGF2R (BioGRID) [PMID 24711643]; IL20RA (IntAct/BioGRID) [PMID 28514442, 33961781]; ILF2 (BioGRID) [PMID 24711643]; ILF3 (BioGRID) [PMID 24711643]; IMMT (BioGRID) [PMID 24711643]; INTS1 (BioGRID) [PMID 24711643]; IPO7 (BioGRID) [PMID 24711643]; IQGAP1 (BioGRID) [PMID 24711643]; IQSEC2 (IntAct/BioGRID) [PMID 27173435]; IRAK1 (BioGRID) [PMID 24711643]; IRS4 (BioGRID) [PMID 24711643]; ITGB1 (BioGRID) [PMID 24711643]; ITPR2 (BioGRID) [PMID 24711643]; ITPR3 (BioGRID) [PMID 24711643]; ITPRID2 (BioGRID) [PMID 24711643]; JUP (BioGRID) [PMID 24711643]; KAT5 (BioGRID) [PMID 22084066]; KCNE3 (BioGRID) [PMID 33961781]; KCNK3 (IntAct) [PMID 36012204]; KHDRBS1 (BioGRID) [PMID 24711643]; KHSRP (BioGRID) [PMID 24711643]; KIAA1671 (BioGRID) [PMID 24711643].
CCDC8 interacts with KIF7 (BioGRID) [PMID 24711643]; KIFC1 (BioGRID) [PMID 24711643]; KLHL2 (IntAct/BioGRID) [PMID 28514442, 33961781]; KPNA2 (BioGRID) [PMID 24711643]; KPNB1 (BioGRID) [PMID 24711643]; KPRP (BioGRID) [PMID 24711643]; KRAS (BioGRID) [PMID 34079125]; KRT14 (BioGRID) [PMID 24711643, 31343991]; KRT16 (BioGRID) [PMID 24711643]; KRT18 (BioGRID) [PMID 24711643]; KRT5 (BioGRID) [PMID 24711643]; KRT6A (BioGRID) [PMID 24711643]; KRT77 (BioGRID) [PMID 24711643]; KRT78 (BioGRID) [PMID 24711643]; KRT80 (BioGRID) [PMID 24711643]; KRT84 (BioGRID) [PMID 24711643]; LAMB2 (BioGRID) [PMID 24711643]; LAMC1 (BioGRID) [PMID 24711643]; LAMP1 (BioGRID) [PMID 34079125]; LAMTOR1 (BioGRID) [PMID 34079125]; LARGE1 (BioGRID) [PMID 31343991]; LARS1 (BioGRID) [PMID 24711643]; LASP1 (BioGRID) [PMID 24711643]; LCK (BioGRID) [PMID 34079125]; LDHA (BioGRID) [PMID 24711643].
CCDC8 interacts with LGALS3BP (BioGRID) [PMID 24711643]; LIG3 (BioGRID) [PMID 24711643]; LIMA1 (BioGRID) [PMID 24711643]; LMAN2 (BioGRID) [PMID 24711643]; LMNA (BioGRID) [PMID 24711643]; LMNB1 (BioGRID) [PMID 24711643]; LMNB2 (BioGRID) [PMID 24711643]; LMO7 (BioGRID) [PMID 24711643]; LRPPRC (BioGRID) [PMID 24711643]; LRRC40 (BioGRID) [PMID 24711643]; LRRC59 (BioGRID) [PMID 24711643]; LSR (BioGRID) [PMID 24711643]; LUC7L (BioGRID) [PMID 24711643]; LYN (BioGRID) [PMID 24711643, 34079125]; MACF1 (BioGRID) [PMID 24711643]; MAGEA10 (BioGRID) [PMID 31343991]; MAP1B (BioGRID) [PMID 24711643]; MAP4 (BioGRID) [PMID 24711643]; MAPK11 (BioGRID) [PMID 23602568]; MAPK14 (IntAct/BioGRID) [PMID 23455922, 23602568, 26186194, 28514442, 33961781]; MARCKS (BioGRID) [PMID 34079125]; MARK2 (BioGRID) [PMID 24711643]; MARS1 (BioGRID) [PMID 24711643]; MATR3 (BioGRID) [PMID 24711643]; MCM2 (BioGRID) [PMID 24711643].
CCDC8 interacts with MCM3 (BioGRID) [PMID 24711643]; MCM4 (BioGRID) [PMID 24711643]; MCM5 (BioGRID) [PMID 24711643]; MCM6 (BioGRID) [PMID 24711643]; MCM7 (BioGRID) [PMID 24711643]; MDH2 (BioGRID) [PMID 24711643]; MDN1 (BioGRID) [PMID 24711643]; MFAP2 (BioGRID) [PMID 24711643]; MKI67 (BioGRID) [PMID 24711643]; MLF2 (BioGRID) [PMID 24711643]; MPZL1 (BioGRID) [PMID 24711643]; MROH2A (BioGRID) [PMID 31343991]; MRPS16 (BioGRID) [PMID 31343991]; MRPS28 (BioGRID) [PMID 31343991]; MSH2 (BioGRID) [PMID 24711643]; MTCL2 (BioGRID) [PMID 24711643]; MTDH (BioGRID) [PMID 24711643]; MTHFD1 (BioGRID) [PMID 24711643]; MYBBP1A (BioGRID) [PMID 24711643]; MYCBP2 (BioGRID) [PMID 24711643]; MYH14 (BioGRID) [PMID 24711643]; MYL6B (BioGRID) [PMID 24711643]; MYO1B (BioGRID) [PMID 24711643]; MYO1D (BioGRID) [PMID 24711643]; MYO5A (BioGRID) [PMID 24711643].
CCDC8 interacts with MYO5B (IntAct/BioGRID) [PMID 24711643, 27173435]; MYO5C (BioGRID) [PMID 24711643]; MYO9B (BioGRID) [PMID 24711643]; NACA (BioGRID) [PMID 24711643]; NCBP2 (BioGRID) [PMID 31343991]; NCDN (BioGRID) [PMID 24711643]; NCL (BioGRID) [PMID 24711643]; NCLN (BioGRID) [PMID 24711643]; NDC1 (BioGRID) [PMID 24711643]; NEDD4L (BioGRID) [PMID 24711643]; NEFL (BioGRID) [PMID 24711643]; NEURL4 (BioGRID) [PMID 24711643]; NF1 (BioGRID) [PMID 24711643]; NHLH1 (IntAct/BioGRID) [PMID 35140242]; NHLH2 (BioGRID) [PMID 33961781]; NIBAN1 (BioGRID) [PMID 24711643]; NIPBL (BioGRID) [PMID 24711643]; NME2P1 (BioGRID) [PMID 31343991]; NNT (BioGRID) [PMID 24711643]; NOC2L (BioGRID) [PMID 24711643]; NONO (BioGRID) [PMID 24711643]; NOP2 (BioGRID) [PMID 24711643]; NOP56 (BioGRID) [PMID 24711643]; NOP58 (BioGRID) [PMID 24711643]; NOP9 (BioGRID) [PMID 24711643].
CCDC8 interacts with NPEPPS (BioGRID) [PMID 24711643]; NPM1 (BioGRID) [PMID 24711643, 35271311]; NR5A2 (BioGRID) [PMID 31343991]; NRP1 (BioGRID) [PMID 24711643]; NSF (BioGRID) [PMID 24711643]; NSUN2 (BioGRID) [PMID 24711643]; NTRK2 (IntAct/BioGRID) [PMID 35384245]; NUMA1 (BioGRID) [PMID 24711643]; NUP155 (BioGRID) [PMID 24711643]; NUP188 (BioGRID) [PMID 24711643]; NUP205 (BioGRID) [PMID 24711643]; NUP93 (BioGRID) [PMID 24711643]; OBSL1 (DIP/BioGRID) [PMID 21572988, 21737058, 24711643, 25752541, 31343991]; OCLN (BioGRID) [PMID 34079125]; OFD1 (BioGRID) [PMID 24711643]; P4HA3 (BioGRID) [PMID 33961781]; P4HB (BioGRID) [PMID 24711643]; PA2G4 (BioGRID) [PMID 24711643]; PABPC1 (BioGRID) [PMID 24711643]; PABPC4 (BioGRID) [PMID 24711643]; PACSIN3 (BioGRID) [PMID 24711643]; PALM2AKAP2 (BioGRID) [PMID 24711643]; PARP1 (BioGRID) [PMID 24711643]; PAWR (BioGRID) [PMID 24711643]; PCBP2 (BioGRID) [PMID 24711643].
CCDC8 interacts with PCDHB11 (BioGRID) [PMID 33961781]; PCM1 (BioGRID) [PMID 24711643]; PCNT (BioGRID) [PMID 24711643]; PDCD11 (BioGRID) [PMID 24711643]; PDCD5 (DIP) [PMID 21572988]; PDCD6IP (BioGRID) [PMID 24711643]; PDGFRA (IntAct/BioGRID) [PMID 35384245]; PDIA3 (BioGRID) [PMID 24711643]; PDIA4 (BioGRID) [PMID 24711643]; PDIA6 (BioGRID) [PMID 24711643]; PEX5 (BioGRID) [PMID 24711643]; PFDN5 (DIP) [PMID 21572988]; PFKL (BioGRID) [PMID 24711643]; PFKP (BioGRID) [PMID 24711643]; PGAM5 (BioGRID) [PMID 24711643]; PGRMC1 (BioGRID) [PMID 24711643]; PGRMC2 (BioGRID) [PMID 24711643]; PHB1 (BioGRID) [PMID 24711643]; PHGDH (BioGRID) [PMID 24711643]; PHLDB1 (BioGRID) [PMID 24711643]; PHLDB2 (BioGRID) [PMID 24711643]; PI4KA (BioGRID) [PMID 24711643]; PKM (BioGRID) [PMID 24711643]; PKP1 (BioGRID) [PMID 24711643]; PKP3 (BioGRID) [PMID 24711643].
CCDC8 interacts with PLEC (BioGRID) [PMID 24711643]; PLEKHG3 (BioGRID) [PMID 24711643]; PLXNB2 (BioGRID) [PMID 24711643]; PNMA2 (BioGRID) [PMID 33961781]; POLDIP3 (BioGRID) [PMID 24711643]; POLR1A (BioGRID) [PMID 24711643]; POLR2A (BioGRID) [PMID 24711643]; POLR2E (BioGRID) [PMID 24711643]; PPP1CA (IntAct/BioGRID) [PMID 19389623]; PPP1R9A (BioGRID) [PMID 24711643]; PPP2R1A (BioGRID) [PMID 24711643]; PRKAA1 (BioGRID) [PMID 24711643]; PRKACA (BioGRID) [PMID 33957083]; PRKAR1A (BioGRID) [PMID 24711643]; PRKCA (BioGRID) [PMID 24711643]; PRKDC (BioGRID) [PMID 24711643]; PRKN (BioGRID) [PMID 35509820]; PRPF6 (BioGRID) [PMID 24711643]; PRPF8 (BioGRID) [PMID 24711643]; PSMC1 (BioGRID) [PMID 24711643]; PSMD1 (BioGRID) [PMID 24711643]; PSMD2 (BioGRID) [PMID 24711643]; PSMD3 (BioGRID) [PMID 24711643]; PTBP1 (BioGRID) [PMID 24711643]; PTPRN2 (BioGRID) [PMID 31343991].
CCDC8 interacts with PUM1 (BioGRID) [PMID 24711643]; QARS1 (BioGRID) [PMID 24711643]; RAB14 (BioGRID) [PMID 24711643]; RAB1A (BioGRID) [PMID 24711643]; RAB2A (BioGRID) [PMID 34079125]; RAB35 (BioGRID) [PMID 24711643, 34079125]; RAB5C (BioGRID) [PMID 24711643, 34079125]; RAB9A (BioGRID) [PMID 34079125]; RAC1 (BioGRID) [PMID 31871319]; RAC3 (BioGRID) [PMID 31871319]; RALA (BioGRID) [PMID 24711643]; RALY (BioGRID) [PMID 31343991]; RANBP2 (BioGRID) [PMID 24711643]; RARA (BioGRID) [PMID 24711643, 35271311]; RARS1 (BioGRID) [PMID 24711643]; RB1CC1 (BioGRID) [PMID 24711643]; RBBP4 (BioGRID) [PMID 33961781]; RBBP7 (IntAct/BioGRID) [PMID 26186194, 28514442, 33961781]; RBM14 (BioGRID) [PMID 24711643]; RBM4B (BioGRID) [PMID 24711643]; RBMX (BioGRID) [PMID 24711643]; RBX1 (BioGRID) [PMID 33961781]; RCC2 (BioGRID) [PMID 24711643]; RECQL4 (BioGRID) [PMID 29229926]; RET (BioGRID) [PMID 24711643].
CCDC8 interacts with RFC2 (BioGRID) [PMID 24711643]; RFC3 (BioGRID) [PMID 24711643]; RFC5 (BioGRID) [PMID 24711643]; RFXANK (IntAct) [PMID 25752541]; RHOA (BioGRID) [PMID 31871319]; RHOB (BioGRID) [PMID 31871319, 34079125]; RHOD (BioGRID) [PMID 31871319]; RHOF (BioGRID) [PMID 31871319]; RHOG (BioGRID) [PMID 31871319]; RHOH (BioGRID) [PMID 31871319]; RHOJ (BioGRID) [PMID 31871319]; RHOQ (BioGRID) [PMID 31871319]; RHOU (BioGRID) [PMID 31871319]; RHOV (BioGRID) [PMID 31871319]; RND1 (BioGRID) [PMID 31871319]; RND2 (BioGRID) [PMID 31871319]; RND3 (BioGRID) [PMID 31871319]; RP2 (BioGRID) [PMID 24711643]; RPA1 (BioGRID) [PMID 24711643]; RPAP1 (BioGRID) [PMID 24711643]; RPL10A (BioGRID) [PMID 24711643]; RPL11 (BioGRID) [PMID 24711643]; RPL13A (BioGRID) [PMID 24711643]; RPL14 (BioGRID) [PMID 24711643]; RPL18 (BioGRID) [PMID 24711643].
CCDC8 interacts with RPL22 (BioGRID) [PMID 24711643]; RPL28 (BioGRID) [PMID 24711643]; RPL3 (BioGRID) [PMID 24711643]; RPL5 (BioGRID) [PMID 24711643]; RPL6 (BioGRID) [PMID 24711643]; RPL7 (BioGRID) [PMID 24711643]; RPL7A (BioGRID) [PMID 24711643]; RPL8 (BioGRID) [PMID 24711643]; RPL9 (BioGRID) [PMID 24711643]; RPL9P7 (BioGRID) [PMID 24711643]; RPL9P8 (BioGRID) [PMID 24711643]; RPLP0 (BioGRID) [PMID 24711643]; RPS11 (BioGRID) [PMID 24711643]; RPS14 (BioGRID) [PMID 24711643]; RPS18 (BioGRID) [PMID 24711643]; RPS19 (BioGRID) [PMID 24711643]; RPS2 (BioGRID) [PMID 24711643]; RPS3 (BioGRID) [PMID 24711643]; RPS3A (BioGRID) [PMID 24711643]; RPS4X (BioGRID) [PMID 24711643]; RPS8 (BioGRID) [PMID 24711643]; RRAS2 (BioGRID) [PMID 24711643]; RRP1B (BioGRID) [PMID 24711643]; RTCB (BioGRID) [PMID 24711643]; RTRAF (IntAct) [PMID 24608264].
CCDC8 interacts with RUVBL1 (BioGRID) [PMID 24711643]; RUVBL2 (BioGRID) [PMID 24711643]; S100B (BioGRID) [PMID 33961781]; SACS (BioGRID) [PMID 24711643]; SART1 (BioGRID) [PMID 24711643]; SCAMP3 (BioGRID) [PMID 24711643]; SCIN (BioGRID) [PMID 24711643]; SCRIB (BioGRID) [PMID 24711643]; SEC16A (BioGRID) [PMID 24711643]; SEC22B (BioGRID) [PMID 24711643]; SERPINB12 (BioGRID) [PMID 24711643]; SERPINH1 (BioGRID) [PMID 24711643]; SF1 (BioGRID) [PMID 24711643]; SF3B1 (BioGRID) [PMID 24711643]; SF3B3 (BioGRID) [PMID 24711643]; SFPQ (BioGRID) [PMID 24711643]; SFXN1 (BioGRID) [PMID 24711643]; SIRT6 (BioGRID) [PMID 34244565]; SKIC3 (BioGRID) [PMID 24711643]; SKP1 (IntAct/DIP/BioGRID) [PMID 21572988, 27705803, 31343991]; SLC12A2 (BioGRID) [PMID 24711643]; SLC1A5 (BioGRID) [PMID 24711643]; SLC25A13 (BioGRID) [PMID 24711643]; SLC25A3 (BioGRID) [PMID 24711643]; SLC25A6 (BioGRID) [PMID 24711643].
CCDC8 interacts with SLC37A3 (BioGRID) [PMID 31343991]; SLC3A2 (BioGRID) [PMID 24711643]; SLIT2 (BioGRID) [PMID 24711643]; SMARCA5 (BioGRID) [PMID 24711643]; SMARCC2 (BioGRID) [PMID 24711643]; SMC1A (BioGRID) [PMID 24711643]; SMC2 (BioGRID) [PMID 24711643]; SMC3 (BioGRID) [PMID 24711643]; SMC4 (BioGRID) [PMID 24711643]; SMCHD1 (BioGRID) [PMID 24711643]; SMPDL3B (BioGRID) [PMID 24711643]; SMU1 (BioGRID) [PMID 29507117]; SNAP23 (BioGRID) [PMID 24711643]; SND1 (BioGRID) [PMID 24711643]; SNRNP200 (BioGRID) [PMID 24711643]; SNRPB2 (BioGRID) [PMID 24711643]; SNX2 (BioGRID) [PMID 24711643]; SPECC1 (BioGRID) [PMID 24711643]; SPECC1L (BioGRID) [PMID 24711643]; SPTBN2 (BioGRID) [PMID 24711643]; SRC (BioGRID) [PMID 24711643]; SRPRB (BioGRID) [PMID 24711643]; SRSF9 (BioGRID) [PMID 24711643]; STAT1 (BioGRID) [PMID 24711643]; STAU1 (BioGRID) [PMID 24711643].
CCDC8 interacts with STAU2 (BioGRID) [PMID 31343991]; STIP1 (BioGRID) [PMID 24711643]; STOML2 (BioGRID) [PMID 24711643]; STX4 (BioGRID) [PMID 24711643]; STX7 (BioGRID) [PMID 24711643, 34079125]; STXBP2 (BioGRID) [PMID 24711643]; SUGP2 (BioGRID) [PMID 24711643]; SVIL (BioGRID) [PMID 24711643]; SYNCRIP (BioGRID) [PMID 24711643]; TAF6L (BioGRID) [PMID 24711643]; TAP1 (BioGRID) [PMID 24711643]; TBC1D15 (BioGRID) [PMID 24711643]; TBK1 (BioGRID) [PMID 24711643]; TCP1 (BioGRID) [PMID 24711643]; TDRKH (BioGRID) [PMID 33961781]; TIMM50 (BioGRID) [PMID 24711643]; TJP1 (BioGRID) [PMID 24711643]; TMOD3 (BioGRID) [PMID 24711643]; TMPO (BioGRID) [PMID 24711643]; TNPO1 (BioGRID) [PMID 24711643]; TOP2A (BioGRID) [PMID 24711643, 31343991]; TOR1AIP1 (BioGRID) [PMID 24711643]; TP53 (IntAct/BioGRID) [PMID 22084066, 22653443, 23443559, 24711643, 35140242]; TPI1 (BioGRID) [PMID 24711643]; TPR (BioGRID) [PMID 24711643].
CCDC8 interacts with TRA2B (BioGRID) [PMID 24711643]; TRAP1 (BioGRID) [PMID 24711643]; TRIM25 (BioGRID) [PMID 24711643]; TRIM28 (BioGRID) [PMID 24711643]; TRIP12 (BioGRID) [PMID 24711643]; TRIP13 (DIP/BioGRID) [PMID 21572988, 24711643]; TUBA1C (BioGRID) [PMID 24711643]; TUBB2A (BioGRID) [PMID 31343991]; TUBB3 (BioGRID) [PMID 31343991]; TUBB6 (BioGRID) [PMID 24711643]; TUBG1 (BioGRID) [PMID 23443559]; TUFM (BioGRID) [PMID 24711643]; UBA1 (BioGRID) [PMID 24711643]; UBA6 (BioGRID) [PMID 24711643]; UBC (BioGRID) [PMID 24711643]; UBE2O (BioGRID) [PMID 34921745]; UBR5 (BioGRID) [PMID 24711643]; UCK2 (BioGRID) [PMID 24711643]; UFL1 (BioGRID) [PMID 24711643]; UGGT1 (BioGRID) [PMID 24711643]; UGT2B11 (BioGRID) [PMID 31343991]; UHRF1 (BioGRID) [PMID 24711643]; UQCRC2 (BioGRID) [PMID 24711643]; USP39 (BioGRID) [PMID 24711643]; USP9X (BioGRID) [PMID 24711643].
CCDC8 interacts with UTP20 (BioGRID) [PMID 24711643]; UTRN (BioGRID) [PMID 24711643]; VAMP3 (BioGRID) [PMID 24711643]; VANGL1 (BioGRID) [PMID 24711643]; VARS1 (BioGRID) [PMID 24711643]; VBP1 (DIP) [PMID 21572988]; VCP (BioGRID) [PMID 24711643]; VTN (BioGRID) [PMID 33961781]; XPO1 (BioGRID) [PMID 24711643]; XPO7 (BioGRID) [PMID 24711643]; XRCC5 (BioGRID) [PMID 24711643]; XRCC6 (BioGRID) [PMID 24711643]; YBX1 (BioGRID) [PMID 24711643]; YTHDC2 (BioGRID) [PMID 24711643]; YWHAE (BioGRID) [PMID 24711643]; YWHAG (IntAct/BioGRID) [PMID 24711643, 36931259]; YWHAH (IntAct/BioGRID) [PMID 24711643, 36931259]; YWHAQ (IntAct/BioGRID) [PMID 24711643, 36931259]; YWHAZ (IntAct/BioGRID) [PMID 36931259]; ZBTB21 (BioGRID) [PMID 24711643]; ZC3H14 (BioGRID) [PMID 24711643]; ZFPL1 (BioGRID) [PMID 34079125]; ZFR (BioGRID) [PMID 24711643]; ZNF24 (BioGRID) [PMID 24711643]; ZNF318 (BioGRID) [PMID 24711643].
CCDC8 interacts with ZNF326 (BioGRID) [PMID 24711643]; ZNF512B (BioGRID) [PMID 24711643]; ZNRF2 (BioGRID) [PMID 24711643]; ZRANB1 (BioGRID) [PMID 35944360].
CCDC8 is in a complex with ANKRA2 (CORUM) [PMID 25752541]; CUL7 (IntAct/CORUM) [PMID 14681455, 24793695, 25752541, 31343991]; CUL9 (CORUM) [PMID 24793695]; FBXW8 (CORUM) [PMID 24793695]; OBSL1 (IntAct/CORUM) [PMID 14681455, 24793695, 25752541, 31343991]; RBX1 (CORUM) [PMID 24793695]; TP53 (CORUM) [PMID 24793695].